# DEAF1 (DEAF1 transcription factor)

Organism: Homo sapiens
Source: GTRD 20.06
Method: at least one ChIP-seq meta-cluster of the factor in the promoter, -1000 to +100 bp from the transcription start site

Bound genes (3439):
LRRC41 IGLL1 ROBO1 ATF7IP PTBP1 NKTR ENSG00000229539 AC010327.5 ENSG00000249525 ZDHHC24 TERF2 AL356966.1 ZNHIT2 SLC4A8 PITX1-AS1 ENSG00000243491 CBX5 ZNF565 ZMYM5 TOP3A C1orf159 CDCA4P3 FOSL1 GTF2E2 DAPK3
C17orf67 PPP1R3E ZNF790 OST4 SPATA2L ILF2 TNRC6B EPS15 UBE2FP3 PRELID3A REXO2 IFRD1 ENSG00000213061 TIAL1 ENSG00000276884 LCMT1-AS1 ENSG00000166272 WDR54 DNAJB5-DT VPS51 C1QTNF6 KHDC4 RPS6KA4 POLR3E NRARP
ARRDC3-AS1 ENSG00000217585 UBL3 COPE FBXL17 SPTBN4 CAMKK2 SYT11 KLHL17 KCNJ4 LRSAM1 GATAD2B ZNF511 LETMD1 MAPKBP1 AL109933.1 NCLN ENSG00000255507 PFDN6 POFUT3 PRKD3-DT LOC100652758 ENSG00000249116 GATA6-AS1 RNU6-2
ENSG00000250222 C21orf91 SARNP TGFBI CERT1 SHISA8 IER3IP1 LOC124905349 ASXL1 SLC25A21-AS1 SRRM2 LOC105369167 POLDIP2 PANK4 C2CD5 LHX3 ACP6 SAMD11 SEPTIN2 LOC124905258 GMCL1 HNRNPM LOC124903254 ZNF304 TMEM167B
TFAP4 LYNX1 SCRIB MED20 ADO IHH RNVU1-27 LINC00662 ENSG00000217067 MMP17 PHKB SSB CGN SNX14 TMEM132E-DT H3C10 ENSG00000112541 ARID1B TRAPPC8 PRADC1 UBE2K METTL13 U2AF2 KIAA0513 SMARCD2
LONRF1 CSNK1G3 AC016773.1 RPAIN CDR2 MACF1 SASS6 HPCAL1 MORC3 ATP5PD MIR516B2 SCARNA2 RAB5B AC010761.2 LOC105373496 FBXO31 PGLYRP4 ZNF573 ENSG00000271959 CUTA LCE1F CHKB NMRK1 RNU5D-1 ENSG00000260657
PPP1R37 GLI3 GPRIN1 RBM42 RPL7 AMMECR1L INPP1 AC053503.5 MADD LOXL3 ENSG00000282988 USF1 ZNF84-DT HIPK2 DERL1 TMEM94 IRAK3 Vault-3 AC068205.2 IRX4-DT RPL9P22 YWHAG C1orf52 ZNF232 MAMSTR
FBXO3 MPPED1 ENSG00000255508 TPRN BRMS1L PDS5A NLK PWWP2A HAPSTR1 BLTP1 DNAI4 PIPOX ZNF407-AS1 FDFT1 OSBP ZSWIM8 INPP5B ENSG00000234937 ZBTB3 ZNF365 COL23A1 TMEM208 PLLP ZNF337 SLC35F2
ATAD2 PRR11 AL158835.2 TMEM53 FIS1 ANKHD1-DT SFR1 RGL2 HMGCS2 C20orf96 ENSG00000159239 FAM117B HDLBP ARPP21 MYH10 FMC1-LUC7L2 CCDC146 DENND4B MAPK4 DDX41 LSG1 LCMT1 UBE2D1 TNFSF15 TSPOAP1-AS1
TBCCD1 LOC124903098 TCF3 SART1 C2orf76 OGFR SAP30 CAPN1-AS1 ATP7B RPL28 ABTB1 CHKB-CPT1B RBL1 KCTD5 CHMP5 ZNF527 EVI5L HOXC9 L3MBTL2 AP004609.3 TNFRSF1B DUS1L NMT1 TMEM109 UMAD1
UBE2E3 AL358790.1 POLK ACLY ZNF7 UBB CTDSPL MUC4 SP1 RPS26 USP34-DT PRDM5 TMEM69 STAG3L3 KIAA0930 AFG2B CELSR3 BIRC2 DCPH1 VCF2 RNU4-2 ZW10 CIRBP MIR6853 TLN1
AC108673.2 MTOR RNU5A-1 LINC02987 ENSG00000250760 MYL11 ARV1 HSD11B1L LEF1 AC091212.1 ZNF292 SYNE1 CCDC18 KLHL21 MRPL4 GATM SH2D6 H2AC12 GPBP1L1 AC006238.1 SERINC2 EME2 AP2M1 MTND5P11 ZNF354A
RPL22L1 CDK5 TMEM115 TMEM248 FRMPD1 SRGAP2C RPS6KB2 VAMP4 RETREG3 CLTB IER5 ACAD8 SKP2 GBA1LP SCAP UNK LNX2 CASZ1 MRTFA AL445933.2 ENY2 RNU6-1101P NAGA PCM1 EIF3D
SOX21 REV1 DPH3 SLC27A4 TNKS2 ENSG00000256566 PHF3 ZNF420 CYSRT1 DOCK11 FGD5-AS1 ENSG00000264772 CT75 SCAMP1 GTF2H4 LOC105379327 SPC25 CREBL2 METAP1 ENSG00000269145 CDPF1 MPI TUBGCP2 BCAS3 ENSG00000255234
CENPA CWC15 MIR548AW ZFP91 CFL1 COCH ZNF180 PAIP2B ENSG00000249085 ZBTB45 GPN2 NUDCD1 UBE2N PODXL ENSG00000257052 BNIP3P1 CHFR ATG9A ESYT2 SUCLG2 RTKN PLEKHG1 CCDC90B DCP1B EZH2
RNA5SP486 AC019131.1 RBM27-POU4F3 CALCOCO1 CDH18 VDAC1 AGAP2 RAP2A LOC124906892 TLN2 HMGN4 TENT5B PPP6R3 ZNF829 AVPI1 MED29 AP3B1 ATG4A CNTNAP2 TMED5 CDR2-DT TMEM198 CROCCP3 TMPOP2 FBXL8
FAM13B ENSG00000247199 EIF5B C19orf81 NCOA3 MYH9-DT ZBTB18 CEP128 ARRDC4 HNMT BUB1B LMBRD2 KLHL25 RNF216P1 RNF19A ANKRD11 KLF13 ENSG00000254706 HNRNPK RAD54L RPS19BP1 VWA7 BAD TIMM8B ZNF32
TNPO1 BRDT UCHL5 HCN1 SPATA7 ATM TTLL4 RIC8B SEC61A1 SMIM2-AS1 ENSG00000244239 TMEM185A PPP2R5B PPP4R3B-DT GPR78 SLC13A3 ZFYVE28 DESI2 DGCR8 SNHG29 MIA2 ZNF599 ACOT8 ENSG00000255139 MED16
AC005229.4 ENSG00000261202 FASTK ITGA9-AS1 ANKRD40 AK6 SNHG17 GOT1-DT SERPINE3 RBBP8 TRIM58 AMD1 AHCY PDE6G MLST8 FOXO4 MACO1 ZNF436 ARL6 ENSG00000273472 WASL AC136475.5 AIRE TOP2A OGFOD1
LAMB2 RABEP2 AC016738.1 GINS3 CPAP MCRIP2 ZNF276 LPCAT1 ASAP1 TMEM167A ZNF223 ANKZF1 MIR7-3HG AC008738.1 PTK7 PLEKHG2 KLRG1 ELMO2 SHROOM3 CDCA8 SS18 DTNB LOC124904669 LINC02491 CXCL2
ALDH1A3 DCTN4 ZNF56P DLGAP5 ZNF584 C2orf42 AL596094.1 KLHL27 EXTL3-AS1 MPHOSPH8 KANSL1 FAAP20 SLC27A5 PROSER3 RNU6-92P GADD45B YWHAE SLC39A6 PARP6 BORCS7 ARHGAP42 ERVK3-1 YPEL3 NFKBIB ZGRF1
VEPH1 JARID2-AS1 LRRC24 RNU6-89P RTN4 TOR1AIP2 ENSG00000262879 RBFOX2 RASGRP2 GID4 ZNF17 UBC C19orf44 PANK2 CCDC57 ENSG00000277142 CADM1 TP53RK SLC37A1 LNCBRM TCP11L1 ZNF436-AS1 HNF1A-AS1 NME1-NME2 CREBRF
GHET1 STK17A RTEL1-TNFRSF6B B4GAT1-DT CREB1 PTEN TRMT13 ZNF821 AC231533.1 LCA5 CMTM4 SMARCC2 H2AZ2-DT ACTR3 LMOD1 TCP1 ENSG00000255027 GAREM2 RAD9B HDGF DPF1 KMT2C ANKRD9 LYSMD1 TULP2
PSMA1 GRIP1 MCM3 EFHB TXNDC9 ENSA STXBP5-AS1 ENSG00000270024 CLEC2A CYP2R1 KBTBD7 DDX23 EIF4G3 COX20 SLC25A51 MAP2K7 PLEKHM2 FABP5P3 RC3H1-DT PGAM1P13 TMEM266 PMEL LMAN2L PDE4A TRAF2
ZNF211 RNU4-40P MICALL2 GPSM3 TMBIM6 AK2 GATA6 EIF2AK3-DT ABHD8 SPIN2B HIRIP3 ARHGEF37 ZNF174 PEX2 TRIM28 RNU12 FDPS ACTMAP RAB40C GSK3B SKI SPHK2 CNPY2 TBC1D8B SNORD25
RPL23A CYP2F1 CDKL5 ONECUT2 ENSG00000261348 ENSG00000278050 SLC2A8 MXD1 MYRFL RALGAPA2 ENSG00000263020 ZNF419 ENSG00000151327 FGD3 SNORD50B RPLP0P2 AC007950.2 CRYZL1 ENSG00000224452 ZNF691-DT PPP1R8 FAM193A LAMA3 R3HCC1L MYL6B
PDCD10 TSNAXIP1 LOC101927993 RNVU1-31 CDC40 HEXB TEPSIN Z93930.2 SERPINB1 ENSG00000258769 PABPC1 AC091153.2 LOC100287148 AC013403.2 ATXN7L3 KMT2D NDUFS7 AC073115.1 MED15 ARAP1 GOLGA1 NPHP4 CYB561D2 TNNT2 PDIA6
AC010980.1 MSI2 FAM237A RUMY1 ZNF580 FAM47B ZMYM2 AC087623.2 LINC01962 PNPT1 CYGB MIR4479 TMEM11 PTRHD1 ENSG00000225975 FZD1 ZC2HC1C CRAMP1 ATXN7L3-AS1 AC016747.3 RPIA WBP2 TMEM70 CDC7 ZNF749
AIP ZNF354B PHTF2 ENSG00000270332 MBLAC2 ZFAT LMNB2 GPBP1 TPTEP1 LRATD2 GTF2H1 ZNF260 RNU6-71P STUB1 COIL ENSG00000267712 VEZT DDX25 CDK5RAP2 EGLN3 AC108134.2 HCFC1R1 SLC1A5 AC073896.4 FAM174B
HAUS4 NUDT8 ENSG00000267140 MRPS28 AC069185.1 STK32C ENSG00000261439 ALOXE3 DALRD3 FLJ13224 JTB METTL8 CLDND1 IFT70B PAF1 RCOR3 ATAD3A ENSG00000280046 FGF9 ORMDL3 ATP5F1B CPNE7 SSR4P1 MAX LINC01910
CELF4 BIRC5 ENSG00000283577 TSC2 ENSG00000223725 KIF20A HEPH AC104417.2 ALKBH8 ECPAS ZFAS1 RPL23AP79 MIR638 TMED1 VARS2 ITPKA ENSG00000201600 TPGS1 MTSS2 C12orf43 MRPL1 TIMM50 SUV39H2 NDUFB4P10 CCDC107
PITX1 PAQR8 OR6C7P DCAF7 GTF2I TM2D2 SDCCAG8 CFAP95 AC009133.2 HS6ST2 PKP4 MIR2113HG CACNA1S KRAS SAMD15 MPPE1 TASOR PTOV1P1 LINC02393 FMNL2 PLXNB3 AARS1 RPL26P11 PPP1R13L HMG20A
SIPA1L3 ENSG00000224043 CACNA1A PHB2 LINC01695 EWSAT1 FBXO48 H2BC7 ENSG00000256825 ZNF808 BRD8 ENSG00000255073 VTRNA2-1 NT5M CENPO PVT1 SNX9 PRKCI AC074044.1 SOX6 MIR153-2 STAU1 MGME1 ITPR1-DT FBXO9
AL353708.3 AC051619.8 ACVR2A RBM27 FBXO45 KCNC3 ENSG00000266844 CCDC163 NAA35 RPL21P56 DENR EIF3E TFEB STT3A-AS1 ENSG00000233871 EHBP1 DNM2 ATPSCKMT HSD17B1-AS1 NAA38 ARPC1A KIAA1586 E2F6 ENSG00000186493 CLK3
MRPL28 SLC25A12 CCDC159 ENSG00000271784 WDR43 PABPN1 ENSG00000272438 ENSG00000248334 ENSG00000258538 ADD3-AS1 CCDC117 ENSG00000271307 RPS18P14 MIR4298 GGA3 LIFR ENSG00000226419 SLC12A1 MAF1 DYNC1I2 CLDN3 TMEM161A RPL18A SIRT5 HMGCL
IKZF2 CPPED1 ANK3 C1QBP ENSG00000234099 HIGD2A CATIP-AS1 RNU6-1324P AKIRIN2 DHRS13 ENSG00000259869 AC245052.1 LHFPL5 WNK2 SULF2 TRADD MIR4521 LARS1 PTCD1 ZNF138 DARS1-AS1 ENSG00000245322 NEDD8-MDP1 CHLSN TBX18
AL807757.2 XBP1 SLC16A1 IPO11 IRF3 PADI2 CSNK1A1 OR5T1 TMEM267 PPIAP91 SAP30BP ABRAXAS2 GPRC5C H2BC12 STX5-DT ABCF2 ZMAT5 SPAG7 CIMAP3 RPA3 RANBP10 CYB5D1 ALG10 ELAPOR2 ABCB10
CCNL2 OXSM MRPL50 ENSG00000229970 ZNF628 DEAF1 RNF34 PPP3CA WDFY4 KLHDC4 ZNF609 PTPN23 WWP1 ENSG00000262099 EMG1-1 PEAK1 ZNF140 CDH24 PPP2R5CP PCBP2 FAF2 GTF3C2-AS2 VKORC1 PIK3CA-DT PTPRVP
KLHL13 ACIN1 IL9R CDK12 BACE2 MACC1 HAVCR2 TCF12 BRMS1 SLC22A31 EXOC3 NME5 ZNF324B MRPL54 SPTBN1 BRI3 COQ10B OR5AN1 AL033384.2 USP3 GALNTL6 ADGRL1 ENSG00000186854 AIRIM STARD13
LOC101927572 CDCA2 RNY3 ZUP1 NCOA7 PALS2 CATSPERG ENSG00000242176 AC008662.2 USP5 GAPDHP46 TMEM134 THYN1 SNX27 ZNF189 ENSG00000239500 AL450344.3 CMTM6 RNVU1-3 AC011503.2 ENSG00000163156 TAF9 DAAM1 HIRA SULT2B1
SWT1 GSE1 RAB30-DT AC011479.2 Z93241.1 FOXA3 ENSG00000264538 MIR548AL USP48 ATXN7L1 ENSG00000260281 ITGB1 CFAP95-DT GUCD1 TFPT CHMP4B AL139035.1 TCERG1 ANKRD42 POLR1G ENSG00000234607 AKAP8 ENSG00000230310 SPP1 CNOT12
FTL UBE2V1 CTDSP2 PIK3R2 ENSG00000256742 PRKACA ENSG00000276945 RBM25 MRPL49 SEMA5B NOP16 CEP57 FAM81B ENSG00000269388 B3GALNT2 TDRD3 CBFA2T2 ZNF568 PGC AC010973.2 SNAPC4 EXOC6 PRMT7 RPL31 DOT1L
AC009118.2 RNASE11 SNORD27 TSC1 ENSG00000277502 PLCH1 ZNF512 ZNF587 HSPD1 ANKRD54 KATNAL1 AC124893.1 VTRNA1-2 ELK1 NTAQ1 TUBG1 ENSG00000260475 IFT20 UST RNA5SP304 LARP6 HMG20B AP000781.1 PARP12 ENSG00000267261
CEP170 LRRC20 PAX5 AC103952.1 AC087500.2 ZBTB20-AS5 KCTD20 FAM107B LOC105370921 ARID4B GFI1B ENSG00000231060 ENSG00000279704 ATL2 RAB11A EDRF1 ZSCAN32 ENSG00000269038 COPS7B CREBZF ODF2L ENSG00000255292 FKBP14 ERG BX284668.6
UQCRH VAMP7 WASHC3 USP34 MYO1F RPGRIP1L SNAPC2 SNN DHX33 ADRM1 ENSG00000249819 CYB5R5 PTBP2 ENSG00000270695 SGSM2 AP5M1 PGM2L1 ENTPD3-AS1 ENSG00000274605 VPS4A ZMIZ1 RFX1 AC245014.3 AC005342.1 REL-DT
AL390195.1 PADI1 ENSG00000275823 TMPRSS4 SERBP1 TNIK TMEM160 FSHB LRRC45 INTS5 TMEM259 GPRC5A SPG11 XRCC3 TMEM80 SNORD12C ENSG00000269514 CAPZA1 C19orf85 PGLS ADAM9 RSBN1 BUB3 SRCAP MMS22L
ENSG00000237276 NCBP2AS2 ARHGEF17-AS1 LIN7B ACAD10 CD2AP HNRNPF NUMA1 ESYT1 MIR4731 BMI1 IER2 ZNF341-AS1 FBXO7 RANBP9 KAT7 MIR3181 HIBADH SNORD46 ZNF239 CHCHD4 ANKHD1-EIF4EBP3 ZFP41 ENSG00000225422 MARK2
IGSF8 AC009126.1 AC110769.2 CCT3 ABCD4 LINC01750 WDR73 RFX2 STKLD1 SPRED2 LOC100287808 ARHGAP19 RPL12 INTS7 IRX4 DMXL1 ANKLE2 ANKRD17 USH1C APLF DLC1 LINC00466 RNVU1-15 ARGLU1 PSMD2
PGD ENSG00000283189 QTRT2 ENSG00000251253 ADAT3 RGS2 TPRG1L AGPAT1 NPAS4 TOR2A MRPL46 AC073508.3 DNAJC5 ZNF432 SS18L1 TBC1D14 ENSG00000268790 ZHX3 PPP1R9B NRBP2 KANSL3 LINC01465 DNMT1 GLIS3 PHLPP1
FER1L4 IFRD2 STARD10 LOC124904795 ENSG00000261420 DDB1 ABCB4 VPS37A TUBB4B RAB35 ZNF230 DUSP7 DNAJC18 ATL3 OR5M4P SIN3A ZDHHC17 ABCA11P AC008686.1 IGHV3-53 SMC2 SNORD55 IQCH PNKD SLC25A23
CARM1 ENSG00000269153 ENSG00000281348 PHF12 ENSG00000267676 AC022392.1 VCP CPLX2 RN7SL663P GALM EIF2AK3 ZNF76 DDAH1 KCNQ2 AC246785.3 CPSF4 SMARCE1 CEMIP2 RAD52 ARVCF RBM5 GPR108 MAD2L1BP ABCA7 ZNF71
TM7SF3 ZNF146 MBP CYB561 ARID1A H3-3B TEX35 KMT5C TSPAN31 RAB30 ENSG00000231404 CCT7 TTBK2 MBNL3 TAF11 CENPX SLC25A28 SNRPD3 WDR11 MED11 PAK2 SFXN5 ZCCHC8 AGAP3 ENSG00000279892
DCAF15 LCORL VIM SOCS2 NOL6 MSN TNKS2-DT LAMB1 CTBP1-DT MAGI3 WIZ LINC01623 RNU5F-1 SSTR3 MEN1 MYO7A TMEM179B BABAM1 EIF2D RPL23P6 AC008443.4 ENSG00000258706 HSPE1-MOB4 CYLD ZC3H4
CFLAR TRBV5-3 SLC7A6OS FAM185A ZNF101 SAE1 RIDA KCNAB3 MIR34AHG GPR158 SEMA4F TRMT11 NAIF1 PRRC2C POP1 RECQL LYPD5 GPR137 SNORD118 PSMD1 CREBBP SCAND1 AC099343.2 RABL6 SAP30-DT
LIPT2-AS1 STRBP ING3 PPRC1 CSNK2B ZNF644 H2AZ1 TRIM36 ENSG00000279539 COQ4 EIF2B4 HMX3 MRPS16 AC114956.3 TM9SF2 RSF1 ENSG00000283549 AC013565.3 GLO1 HDAC2 STMN3 BYSL SPTLC2 RTBDN ENSG00000281010
MADD-AS1 AC067750.1 ZNF44 CKMT2 PHF13 APH1A VPS29 SF3A2 MMP14 TARBP2 PRCC ENSG00000245750 SNX1 TBCB WDR44 CDC37 ZC3H12C AC012306.2 FBRS TSSC2 RAB39A TTF2 UCMA PA2G4 GSTA4
GAD1 MIR7-3 ENSG00000231154 SLC4A2 CHORDC1 PEX26 GEMIN6 MSANTD4 SNORD42B SNORD26 EDEM3 TCF7 METAP1D ZCCHC4 RNU2-17P NFXL1 FAXDC2 ENSG00000278144 PLCD4 AL513164.1 INTS9 RNU6ATAC WNK1 WDR87 DDX6
LOC105274304 OTUD6B ENSG00000280607 RIIAD1 ZNF230-DT DBI MSMO1 PKIA SLC26A2 RBM34 FECH FAM222A UPP2 ARHGEF7 CASKIN2 GATAD2A ZNF483 SP3 SMIM13 FBXO24 ENSG00000279613 RAF1 SEC24D WWC2 ZNF784
GSTCD RMRP LINC01144 RNA5SP423 ZNF841 TINF2 MICOS13 SLC39A3 ICAM3 RNU5B-1 ZBTB41 PSMD10 HSPB6 ENSG00000277108 CMPK1 LOC105373220 GMPR2 LIPT2 TCF19 ZBED6 RP9 VPS37D ENSG00000256407 RAB43 AL035078.2
KDM4B TGIF1 LINC02848 ENSG00000269307 HSPA13 WBP4 RSPH1-DT ZNF10 ZNF695 AP005264.3 SNAPC3 YJU2 LRCH1 TRIM23 CYTH1 ENSG00000268107 SAMD3 MUTYH AL109945.1 JARID2 TSPYL4 ENSG00000270761 ENSG00000237753 NEAT1 ZNF169
WDR45B AC022098.4 NDUFAF8 GPN3 ANAPC5 SUN5 RBBP5 AC007292.3 ZBTB47 POLD3 STX10 MBOAT7 AJ003147.1 TRIM11 FEM1A PSMD6 NCKAP5-AS2 AL161421.1 SRSF1 CGB2 ZNF519 DCBLD2 LRPPRC KCNK4 ENSG00000251196
MRPL10 TMEM150A MIR548AK ATF6-DT HMGCS1 DRAP1 MRPL18 PLEKHA1 ENSG00000234881 GOLGA2P10 ENSG00000144785 ZNF200 CEP44 LOC100533736 DAAM2-AS1 RNU6-797P ENHO ASPH AL136982.7 RPL3 AP001063.1 ENSG00000237021 HSD17B11 FRG1CP ANP32B
GPKOW PPP1R36 ZNF567 RNU6-1089P AC090844.2 AGK-DT DPP9 BCKDHB FAM168A SNORD43 PEX10 CTNS TRIOBP LANCL2 TAF15 CYP2S1 PPP1R3F FBXO46 ANG IFTAP AC010336.1 RAD17 CES4A GTF3C2 CCNC
AFF4-DT PHF23 RPL36 ENSG00000243307 NDRG4 HACL1 MIR3143 YBX1 SNRPC KCNQ4 ENSG00000269476 DNAJA3 KLF12 DNM1L TICRR EIF4A2 ENSG00000206144 BAG1 RNU6-9 RASAL2-AS1 IRAK4 ABCF3 LINC01989 ENSG00000249249 ARID5A
AC105345.1 ENSG00000277689 KIF13B STARD5 ATG4B DNAJB6 NDUFB11 MRAS LNPEP SUCLG2-DT CWC22 S100PBP GRK6 SLC38A6 GRK1 RMND1 AC084018.1 UFD1 SCN8A ABCA4 VRTN MED30 ANO9 RPS19P7 SENP5
RPL6 RPS9 ENSG00000245694 GTPBP3 SRC MARCHF4 TIMM13 ENSG00000267422 RN7SL416P URM1 MRPL32 GATB TTLL7-IT1 ACVR1 AC106795.2 PRPF19 LHX4 TMTC3 BOD1 TMEM167B-DT ELF1 MYCBP2 PDZD8 ZNF426-DT GALK2
ENSG00000236153 AL359697.1 EFNA3 ENSG00000235677 ZNF286A PIGBOS1 PNPLA8 TBC1D10B FBXL20 FBH1 TPRA1 KHDRBS1 RPL11 ZBTB40 RANBP17 PPP1R12C WDR46 ATP5MF-PTCD1 CLPB CASC2 WBP1 FAM53A MYBL1 EML2 KRTAP5-AS1
SIAE PSMC3 COX7C ARHGAP5 SLC41A1 MTRF1 ENSG00000250602 ENSG00000279579 HOXC-AS1 SP4 PCGF3 ABCC5 PIGB LARP1B OR4C3 NUCB1 ENSG00000203441 LUZP1 ENSG00000229715 ENSG00000236343 TKFC AL022157.1 ENSG00000264668 IER5L VASP
MON1B AC005523.1 LOC100131441 G3BP2 FIBP CCDC12 RNA5SP422 ZSWIM3 CEP131 PLEKHJ1 AC025171.4 ZBTB17 YARS1 SPTAN1 LRCH4 TOM1L2 DOK1 TUBB6P1 POLDIP3 SNAP23 SNX16 SNHG10 GGPS1 TIMM22 TRIR
UBR2 TM9SF4 AC007389.5 ENSG00000242337 DPY30 ENSG00000228360 NRP2 LOC100421385 ENSG00000260714 PMS2P4 AC090246.1 NME1 SHKBP1 RPTOR AC015802.4 HMMR TCEANC RBM41 PXT1 PTGR1 TMEM43 PCSK4 TBC1D31 UBE2F-SCLY ZNF280D
DTL BICD2 ZNF343 NETO2 KRT18 IDH2 RDH13 TIMM21 TAOK3 POLRMT ENSG00000225981 UVRAG GIRGL AC012485.1 AAMP RAP2B HSPA6 ENSG00000170919 LIMCH1 SMPD3 LMTK3 RNU5E-1 VCPIP1 NR2C2 PPM1B
CNOT4 XRN1 PPP6C ENSG00000227540 BAIAP3 NFKB2 MIR8053 NFE2L1-DT TMEM218 TRIM26 TMEM109-DT PSAT1 ARHGEF11 FH ADGRG1 PRKD3 ENSG00000230184 C19orf53 AL133167.1 PLAU NDUFS1 EFR3A ANKRD23 UBXN11 EVX1
AC068473.5 PANK1 NDC1 ZNF426 MARK1 CLPX ARB2A LRP3 PTPN2 MIR22HG ZSCAN20 ENSG00000272170 LGR6 PGLS-DT DRD1 SCAF1 KCNAB2 SYT17 RAB3A SACM1L AC021713.1 RNU6-763P ZNF148 MIR100HG DNAAF3
DLGAP2 AC113382.2 UCKL1 DNAJB11 SESN2 HES2 TOE1 ZNFX1 ENSG00000261077 CANX AIFM1 TUFM EPHX1 ARL15 ENSG00000262008 TCF4 SNHG5 MRPS11 ENSG00000259060 INTS3 MTREX ENSG00000228020 ITGA2 FAM47E-STBD1 UBE2F
CDK19 LOC105372480 ARFRP1 DRC4 DIS3L2 AC004080.1 B3GALT6 POLR3GL TP53 B4GAT1 TANC1 ENSG00000256206 NTAN1 BRIP1 RNVU1-4 ZNF133 CDC42EP3 CSRNP2 RNU6-933P ENSG00000198948 LOC100419741 NGLY1 POLR2I MED13 PHB1P4
MED27 TSSK3 BCAR3 WDR11-DT ENSG00000266954 CLP1 RN7SL228P WEE1 RAB4B AGBL5-AS1 ARHGAP19-SLIT1 ABCB8 ENSG00000263300 ENSG00000271484 ENSG00000171570 NFATC2IP LIG1 TSC22D1-AS1 PDE4C CCP110 CPT2 PHB1 ZNF548 FOSL2 RNU6-250P
NOP14 UTP11 ACTN3 PDCL3 SUGP1 H2AC25 RBM10 TRAF7 NFYA ZKSCAN5 CDC45 ZSWIM4 MAPRE3 NDUFA2 STK25 RUMY2 SNX17 CAPN15 OR6K2 SH2B1 SLC12A5-AS1 RN7SL2 PPP3CA-DT AC026474.1 KCTD12
ENSG00000236269 AL354813.1 FBXO10 TTYH3 SNRNP70 CRTC2 SYCE3 SGO2 FMC1 TSR1 MIB1 STAT3 CFAP141 GPANK1 NUDCD3 RNASEH1 FIRRE BAIAP2-DT HTRA2 CFAP70 CILK1 HSP90B1 MSI1 STAG3L4 LOC101928557
FGL2 ALKBH7 CDC25A ENO1-AS1 AC135050.3 TUT1 STAG2 LOC101929566 IFT27 CNIH4 SP2 RFK SAXO1 ENSG00000249599 DENND4A ATP5MC2 RPP40 ATPAF2 WNT10A MRPS22 ENSG00000226200 HYCC1 GNA11 ENSG00000268117 MTA2
ZNF687-AS1 MPND TLE4 PLXNC1 TBXAS1 TBX6 ENSG00000269859 CASP8AP2 LTA4H RCN1 ZNF879 TTC9C THRB ANKRD16 AHCYL2 MTCO2P15 SYT3 AUP1 SNORD115-26 GMPPA ENSG00000228624 SNHG19 CAPN1 RNU7-27P ENSG00000272205
CYTH2 ADCK5 PEX5L Z82249.1 ENSG00000234025 BPGM RPL3P11 ENSG00000267858 MRPL37 STX6 LOC124904546 ZMIZ1-AS1 RAB11B KCTD9 ENSG00000256100 TRAPPC13 LDLR ZNF184 ABHD5 MOB1A TRIP10 MINDY1 ICA1 SNAPIN CAND1
LRRC9 FMNL3 KLHDC10 OTUD3 CXXC5 WRNIP1 PTCD3 TRBJ1-3 CCNG1 SETMAR AC008897.2 MAP3K14 ABHD6 ENSG00000268173 KIF1B RPS19 NCOA2 SDHD MYO1B-AS1 TMCO1 TRABD-AS1 ZNF84 GRK4 TMEM37 SPAG9
CRACDL PSMC6 FNTB RAD51AP2 CTSD LRP12 CCDC30 MTM1 TP73 VIPAS39 C14orf119 ADISSP RPS7P10 AC004083.1 ENSG00000256646 LRBA TSPAN18 IL6ST-DT MED7 TNRC18 DPH2 CLIC4 SEMA4C EN1 ENSG00000204709
CREB3L2 RNF17 SIGLECL1 ATP5PO LAMTOR2 ADAT1 INVS DOCK7 DDX39A BANP RN7SK RPS8 WFS1 FBXO15 ITPR1 ENSG00000254512 ENSG00000274760 AMFR RWDD4 NUTF2 UFD1-AS1 APTR SKOR1-AS1 RN7SL333P PXN-AS1
STX1A SLC2A13 FAXC HDGFL2 AC008403.3 SLC1A2 PSMD11 RAB3D THAP8 POMT1 LOC105375924 ENSG00000232065 RNVU1-19 ENSG00000235379 MVK MELTF USP40 PIGM BBS12 FAM228B CDK8 PFKFB3-AS1 INTS10 AC013640.1 EIF4ENIF1
UBE3A DENND3 TMEM11-DT SEPTIN7P7 LINC02742 IRF7 TRHR POLR2H ENSG00000254607 GTPBP1 FBXO6 CBARP CUL1 MNS1 ENSG00000273154 PEX14 PKN2 RAD23BP1 PCDHA5 GNE ENSG00000271758 RNASEH1-DT TARS2 WAC TOMM40
RFWD3 SEL1L BAG2 HNRNPA2B1 CABP7-DT AFF4 ZNF225 EFL1 ANHX ENSG00000237945 KDM1A KCTD2 CEP97 NDST1 ITGAE CLEC16A ENSG00000224505 COX7A2 LEPROTL1 RANGAP1 MDH1 TXLNG ZNF267 ING2-DT CEBPB-AS1
PCGF2 ENSG00000273712 LUC7L AXIN1 RNASE4 TDRD10 LETM1 ANKRD34B DPM2 ST3GAL2 ENSG00000197912 ENSG00000267001 PTGES3P4 EIF2B3 ANKRD28 ILDR1 SYNRG AP2A1 KBTBD6 C19orf84 CANT1 LINC01972 PPP4R3B RTEL1 AK7
SLC33A2 SLC30A1 LIG4 NEDD8 ENSG00000262304 ENSG00000276991 TRAF4 FAM76A RNU1-140P OXR1 GBA1 TRAK2 ARHGEF26-AS1 PFKM SETD5 CCDC148 ELAC2 RABIF ENSG00000237490 NFE2L1 TUT7 RNASEH2C LOC100288637 ACVR1B PIK3CA
CHKB-DT ERICH1 UBQLN4 GSK3B-DT AP3D1 ZNF444 CHD2 FRG1-DT AC010319.3 MIR4999 ZNF451 NKAPP1 SHF LINC02453 ACACA SYMPK ACSF2 PRX AP001269.4 SEPTIN10 ENSG00000214210 ZC3H12A PRR19 ENSG00000266933 INCENP
EML6 INO80C HEXIM2 TRIP6 WDR53 EGR2 PDE7B-AS1 AC020910.5 LRFN5 TEX2 LOC124901355 AC117394.2 TMEM71 BTRC CABP7 CEP68 RBSN NLRC5 ZNF226 NEK3 ZMYM6 LRRC51 AC100835.1 BSN-DT GTPBP2
EIF2AP2 BBX AC048341.2 ZNF227 TICAM2 KANSL2 TP53BP2 ZZZ3 SEC11C CRYGD RBM48 CFAP99 TTLL5 ZP1 SLC20A1 SOCS5 PXMP4 HIF1AN FGD6 PIM1 PSMA2 ENSG00000255439 SNORA24 PANK3 MIIP
AC012313.9 PCBD2 ZNF77 BAP1 MSH6 GPT2 TRPM2 AC092634.4 FRG1 AGBL5 GOT1 ZNF774 SNORD59A PTDSS2 PCGF5 ZNF595 SF3B5 SNORD1C ENSG00000272752 AL162742.1 ENSG00000269533 AC023034.2 GSPT1 TTC13 PES1
ANKRD34A ACTR2 ZNF550 CAB39L ENSG00000176700 RAB27A TTBK1 NUDT21 TRIM41 AC009163.7 SLBP RPS7P8 ENSG00000256925 AC127002.2 TTC23 Z99774.1 TPT1 FHIT AKR1D1 TLR5 HCN3 CNBD2 ENSG00000213904 OPN5 CHCHD3
GDI2 DEK MRPL17 ZNF224 TMEM102 TGS1 KBTBD6-DT STUB1-DT SDF4 ELOCP24 CORO7 CD101-AS1 TTC33 ENSG00000279611 AP001412.1 ARAP2 CUL9 CBX1 ZFP14 AC009133.4 RCN3 USF3 MIR4690 ENGASE SLF2
TMEM245 CLK2 TMEM179 DENND5B-AS1 CAPG PLEKHA8 HAUS6 CENPU SS18L2 PPP1R12B SEPTIN9 ALG11 LINC00240 POLR3G LASP1 AC019197.1 C8orf44 SYT7 AGPAT4 RAC1 ZNRD2 AC016027.1 SOWAHC PPP1R35 ZNF3
POLR1E ENSG00000266904 CIAO2A MTMR12 AC022634.2 ISL2 ENSG00000281676 SYNCRIP ENSG00000255104 AC092295.1 GOLT1B TMEM18 SDCBP ENSG00000243440 SAP30L-AS1 LARP7 AC084082.1 TRUB2 ENSG00000259843 PPP2CB AL513320.1 TMEM68 LINC02809 ACAP2 CEP120
RN7SL509P MTHFD1 CD1D AC004771.4 IDUA MIF ENSG00000259080 RHCE CAMTA1 AF067845.1 MMACHC LOC105372430 SCAMP4 DGKE LOXL4 ACADSB NUP88 SAP30L ITSN1 ENSG00000277565 FBXL9P KDM4D SEMA6D MAZ MMAB
TMTC4 ZDHHC9 ATP5F1D ABHD16A PLXDC1 POP4 ANP32E GGNBP2 STAG3L5P MATCAP1 SERTAD3-AS1 JPT1 NSD3 ZNF34 PPP2R5D FAM117A IFT140 AC133552.5 EIF4E ENSG00000233806 MPV17L2 PER1 ZWINT ARID3B PRKCE
PHF14 TRAK1 NDRG2 CENPT FANCG MADCAM1 LOC124900186 IDH3A AC090425.3 DST PRPF31 SNRPA AL137856.1 ENSG00000277732 MEIS3 SEZ6 AC002456.1 CITED2 RN7SL546P RAB5C NFKBIA FAM47E TRAPPC12 PUS7L LRIT3
COBL KDM2B AL139288.1 SCG5 H2AZ2 RAB5A RNY4 MINPP1 C1GALT1 ENSG00000225850 ZNF24 ASF1A ENSG00000224078 FLRT2 ANO10 SF3B2 ZNF221 GLRX5 ENSG00000260445 MECP2 NAT1 ENSG00000260650 EFHC1 ENSG00000259171 METTL26
MXI1 SLC12A5 ZNF555 CCNI MIR191 ANAPC15 AL008635.1 CBR1 MYO15B PPEF1 KCNT2 FERRY3 FGGY RHBDL3 MYCL TMEM205 AL355001.2 COPS2 CCDC91 PUS3 IL21R CLASP2 TMEM38A HNRNPA1P42 POLR3B
ENSG00000141858 ENSG00000229749 ZNF570 NOLC1 LOC124904522 SH3BP1 HNRNPLL STAP2 CCT5 PHYHIPL SPOCK1 TOMM40L ENSG00000214439 ING2 AP000547.3 AMOTL1 ENSG00000215146 MDP1 ENSG00000278287 RETSAT EPS8L2 ENSG00000224157 KIF3B KIF9 CD164
SSR3 DNAJB5 HMGN5 KCNK4-CATSPERZ ARRDC3 EDRF1-DT ENSG00000224093 SUSD4 CCDC88C C22orf39 GTPBP8 DNAJC17 NFE2L2 ZNF250 ENSG00000130703 DFFA CABYR PRUNE1 MGRN1 NTF4 AKT3 VRK3 NUCB1-AS1 AC011498.1 ATE1
SGK1 FAM3C ENSG00000270299 AL049833.2 SERHL DNAH9 ENSG00000250061 ESPN MYO18A PRMT5 SHPK FGFR3 IL19 DHX15 ZNF235 ENSG00000267750 PAQR6 PNPLA7 PCDHGA8 BX927359.1 WDR36 FSIP2 NRDE2 CUL2 ENSG00000267282
MEIS2 ERP44 LGALS3 TSEN34 ZNF18 SIRT2 LOC101929270 SCAMP1-AS1 TRAPPC11 ENSG00000196826 ENSG00000226864 SCNN1A NDUFAF3 BRPF1 ITK ARL2 USP35 CA1 SSBP2 BBLN CDCA3 SLC25A25 RAD51-AS1 RNU4-1 H3C9P
GSTP1 ANKRD39 FYCO1 CDK14 STK40 GSK3A ZNF331 DENND1B MIR6871 WRAP53 LINC02882 PCNX4 VMA12 FNTA RBPJ FYN GALNT6 TNIP3 ARHGAP11B-DT REL PAFAH2 PNMT SNIP1 ADD3 DUSP10
XDH NRL ZBTB7A IARS2 TJP3 RAD51AP1 MTND5P32 GBF1 AL359711.2 CEP290 VTRNA1-1 ENSG00000264920 RAD51 AC104123.1 MIR525 CBX8 LINC03063 ZNF37A SF3B6 FASTKD1 GXYLT2 THAP4 POLG-DT NKIRAS1 ZNF268
ENSG00000280262 METTL14-DT ZNF638 FKBP3 SELENOI DSE MAPK1IP1L UBE2M AAMDC ABI1 TSC22D1 MIRLET7I EHMT2 BPIFA2 PHACTR1 UTP3 ISOC2 TMEM214 CFDP1 OR2AG1 CNOT3 RAC3 NFASC ZNF473 METTL14
ZNF569 N4BP2L2 ARMH3 BAIAP2 ENSG00000252425 ZNF232-AS1 AC005013.1 USP11 CIC SLIT2 RAB11B-AS1 RNVU1-14 CCDC61 RAB26 RO60 E2F8 ADGRF3 HTR4 FTO ZNF891 HIVEP2 ENSG00000279799 STT3A ALKBH6 HSPBP1
FAM216A HIKESHI KNL1 ELOC FGF14 FANCM IZUMO1 VAPA NTNG2 SERTAD3 RNU6-8 ZNF134 FIZ1 WDCP PSMD3 ESCO2 CHST10 RPLP0 NCBP2-AS1 ANKHD1 NPRL2 CHCHD1 ELP2 ENSG00000220585 ZNF181
CARD19 HNRNPC WRAP73 ATG4C ENSG00000249494 ZDHHC5 ENSG00000140650 AGK ENSG00000186184 CCDC77 RMND5A UBA2 HBP1 AL627171.1 HSPH1 BLTP2 ARL4A FBXL19 APOLD1 LUC7L3 DNAI3 EI24 AP001160.3 ALDH16A1 DNTTIP2
C3orf18 CDKN3 FBXW11 ENSG00000279901 OLFML2A POLG ENSG00000272888 SMIM30 DNAH2 CREB3 RSBN1L BMAL1 GXYLT1 ADSS2 ARAP2-AS1 DAAM2 EIF3F MPC1 KMT2B AC005759.1 RFC5 ENSG00000267228 UBAP1L ZNF552 TCEANC2
GMPS MORF4L2 XRCC4 IP6K1 RNA5SP146 MERTK ENSG00000230530 ENSG00000237396 RSL24D1 MIR3197 COPZ1 KDSR FRYL MIR4470 MIATNB PIGS CCDC191 LPXN RBM28 RMI1 AF130359.1 HNRNPA1 GARNL3 IRX5 AFAP1
POMT2 SCAMP3 SPATS2 GNAS TMEM238 AKAP8L AC012513.1 UQCC4 RALBP1 SURF4 ASIC1 VPS26C COX8A DGUOK-AS1 BRSK2 BPNT1 IRF2BP1 WDR47 CTDP1 GTF3C5 FARP2 MIR5590 PPCDC PTK2 SLC25A6
FCGR2A INTS14 RN7SL525P AC092953.2 AL356740.1 ENSG00000228791 RBM6 SPA17 NDST2 ENSG00000259467 DDX42 UNC5B ZNF605 TRAPPC3 EIF4A1 AC092720.1 CHAF1A MCMBP TNFAIP1 TPO ATRNL1 ENSG00000212769 HSD17B4 CALR3 MIR4632
FAU KCTD21 EIF5 KLHL2 TNIP1 ZNF500 SMAD7 KCNJ2-AS1 CDC27 ZC3H10 AC013394.1 ZNF564 MIR17HG TRIM67 CHPF ZNF687 EXOC5 ENSG00000272916 SF1 EXTL3 INO80E GIT2 STIP1 VPS26A PPP2R2B
RNU6-1 EIF2S3 RTN3 STAMBP ENSG00000271741 VPS50 DCUN1D4 AC137770.1 HIP1 MITF MOV10 FMO2 DMRT3 ZNF225-AS1 SLC38A9 CHRNB1 DDA1 PAIP1 NRBP1 GOLPH3L EDEM2 STXBP3 AP001437.1 EML1 CCHCR1
ASF1B NPY2R ABHD3 CHRAC1 RPS13 LINC02739 ENSG00000228797 LMBR1L CACNG7 SLC43A1 TMEM106B FUBP3 GFUS MYORG METAP2 UBALD1 ENSG00000214264 ACOT4 NR6A1 ENSG00000268889 SLC36A4 SAXO2 PRMT5-DT SPATC1L ZFYVE19
CTBP1 FGFR1 SHPRH NECTIN2 SERPINI1 MED8 RPL18 ZNF574 AC105137.2 MRPL20-AS1 SMPD1 ATF6 ITGA3 AP2S1 IL33 C11orf68 CITED4 UQCR10 AC000403.1 EEF1G GULP1 DSTYK PDE6D SMIM7 TBL1X
ZNF839 NUDT13 LENG1 ENSG00000255369 TET1 WDR81 ENSG00000267153 SRRT HDGFL1 AC023509.3 SUGT1 ZDHHC7 PHF21A RAD21 ZNF540 SMARCAL1 ORMDL2 ARMH1 MTR ENSG00000258077 SLC3A2 APBA3 ENOX2 ENSG00000223946 AC034102.3
ENSG00000239881 LARP1 VPS39 ANKRD27 MIR6747 ELK4 TMED8 PTMA SYPL1 OR10D5P ZNF691 CNKSR3 PRR14L FBXO36 DYRK1A RNVU1-32 FNDC3A REEP6 ARHGAP17 DCAF1 ZNF155 TRBJ1-2 MYNN OSTF1 AC004882.2
CNNM2 MAP1LC3B AC092944.1 BMX ABHD2 ENSG00000277599 ENSG00000279744 VHL HMGCR WDR18 ENSG00000224442 GPHN ZFYVE21 JADE1 DIMT1 STK35 JUP TNPO2 IMMP2L Metazoa_SRP ENSG00000224786 MFSD2A DUS3L TRIO INO80
EEF1B2 FCSK ZSCAN22 HPD INIP TP73-AS2 ZNF283 NF2 RPSA MTF2 ZNF143 GGT1 GUK1 PCCA RAB40B ZNF654 GDF11 IK USP37 EEFSEC OIP5-AS1 RNF5 KCND3 HNRNPL LOC100420298
SMARCD1 NAXD TMEM186 ENSG00000278952 ATR GLS LINC02239 AKTIP RPL7AP73 ZBTB33 ZNF407 DDX19B ZNF511-PRAP1 AL138762.1 ZNF581 G3BP1 QDPR CD24 TIA1 ZNF286B TCEA2 HNRNPUL1 BEND6 TIRAP CDKN1B
HNRNPU PIDD1 RAB35-AS1 TJAP1 SH3YL1 CD226 TSLIG3C NICN1 IL6ST HSPA4L P4HB YIF1A USP39 TEX19 RABAC1 ZNF213 FICD SNHG1 TMEM60 NDUFS2 LINC02763 ZNF571-AS1 PSG4 ANXA7 POLR3A
RMC1 TMEM191C LINC00477 LINC02610 KLHL36 RBL2 ACYP1 LOC124902280 CFAP418 SLC25A19 TRMT1L ANO1 AL137802.2 ZFAT-AS1 SGMS1 MARCHF10-DT OTUD6B-AS1 EXOC4 GPR180 CYP46A1 AHCTF1 MRPL24 ZNF721 BTD LOC101927687
CCNT2 RC3H2 IST1 EIF1B MROH3P H2AC7 PNPLA6 ZNF16 HJV ENSG00000224358 FXYD6-AS1 ARIH2OS TMEM87A OARD1 USP16 RPL15 ZNF213-AS1 RNU2-63P SECISBP2L RNA5SP103 PLXNA1 EOGT ANKIB1 ATP2C1 TCEA1
CBX3 GM2A NONO VRK1 SNAPC5 AC136475.7 ZDHHC14 ENSG00000231150 NEMP1 FOXK2 ENSG00000227541 CCDC126 SRPK3 PBX4 ST6GAL1 CTU1 WDR12 HPF1 ZNF529 ALG1 ZFYVE1 CA9 SPAST ENSG00000237436 NTHL1
KANK3 AC110285.5 ENSG00000253079 JTB-DT IKZF5 TSEN54 GON4L BRAP GSDME PLCXD1 TYW1B RNY1 NOS3 FAM76B FBF1 ZBTB46 ZNF37BP ERCC4 AL356488.2 ENSG00000265028 SFI1 SNHG16 WASF1 VTRNA1-3 MRPS25
KAT6B DRC3 DLG5 FBXO38 AC097103.1 THRAP3 CYP2J2 SNORD60 RC3H1 TMEM59 CAPN10 ENO1 PYCR3 VDAC3 LIPI ENSG00000260233 ENSG00000263460 WDFY2 NRGN NPAT ADGRL1-AS1 RBX1 AC019130.1 LRRC46 HMGXB4
DRD2 PHPT1 PLCG1 ZGPAT C1QTNF7-AS1 C11orf58 TOR1AIP1 MTHFD2P2 DOP1A TRNAU1AP FLAD1 MAP2K2 AD000671.3 ZNF362 TXN RN7SKP204 THUMPD3-AS1 TRIP12 FBXL19-AS1 PTPRE NXT1 NEU3 KMT5A RNU6-411P PLEKHH2
PP12613 THOC2 RAMP1 AAAS ENSG00000227910 MVB12A ENSG00000272734 ACTR1A TECR IQCE LIN37 ELMOD3 DDOST TBX4 GRM2 CUEDC2 BCORL1 H4C8 FOXO3 MBD1 OXNAD1 ZSWIM9 RAB29 INTS12 DUSP8
SZT2 DNMBP LOC283299 TSSC4 ENSG00000133961 APPL2 NCBP2 DDX49 ZNF417 SDE2 CRABP1 SHLD3 MIR4512 DCAF11 FBXO11 PEX1 RDH10 TUNAR PEMT ARL2-SNX15 LOC124901604 ZNF143-AS1 KRT8P28 ALG10B PRMT1
MAU2 SGSM3 CTNNB1 SIRT4 TTLL11 HNRNPUL2-BSCL2 STRADB NHP2 ERO1B HSPE1 NDUFS8 ENSG00000225066 ZNF593 DCAKD KLHL18 SETDB2 ATP5MF SRRM2-AS1 SLC35B4 HUWE1 UPK1B SELENOO SNX5 AC018742.1 CNKSR2
CAPS2 ENSG00000257503 LOC102724178 CDHR3 ASB15 DDX17 MIA2-AS1 WWC1 SHARPIN VPS41 ENSG00000248101 GLTC1 ST7L PSMB3 STT3B PPARGC1B MARS1 KATNB1 WDPCP TRAPPC9 NAA40 TSACC KRR1 SRGAP2 CNTRL
Y_RNA MYH9 ENSG00000254635 ENSG00000280367 ENSG00000280734 HMBOX1 SNHG8 MEX3C JOSD2 AC012467.1 CGGBP1 DERL3 CNOT9 GCLC PPP6R1 ERCC1 B3GNT2 ENSG00000225925 WWOX ENSG00000232098 MED12 ENSG00000260341 MYO1B RNU6-1206P EMG1
ENSG00000228404 ENSG00000283483 INPP5A BMPR1A NUBP2 RNF114 AHSA1 SPSB3 RASAL2 ENSG00000276140 SKA2 NEU4 QSER1 UCK2
